negative regulation of toll-like receptor 9 signaling pathway (GO:0034164)
Mus musculus, miEAA, GO Annotations indirect mature

microRNAs (1):
mmu-miR-34b-5p
